Structure: ABaraapppaad
Species: Caenorhabditis elegans
Database: Alliance of Genome Resources curated wild-type expression
Description: embryonic cell
Identifier: WBbt:0006322
Parent terms: is a apoptotic cell; is a embryonic cell

Genes expressed here (4):
- ced-3 (Cell death protein 3 subunit p17): (Nematoda Life Stage, in situ reporter) PMID:26657541
- egl-1 (Programmed cell death activator egl-1): (Nematoda Life Stage, in situ reporter) PMID:12874127
- elt-6 (Transcription factor elt-6): (Nematoda Life Stage, in situ reporter) PMID:11532911
- egl-18 (Putative transcription factor egl-18): (Nematoda Life Stage, in situ reporter) PMID:11532911
